Organism: Saccharomyces cerevisiae S288C
Source: Gene Ontology annotations
Aspect: biological process
Evidence codes: IDA direct assay; IMP mutant phenotype

Genes annotated directly (1):
- ESC2 (Esc2p): acts upstream of or within, IDA (has input SGD:S000218057) PMID:27694623; IMP (has input SGD:S000218057) PMID:27694623

GO term: positive regulation of endodeoxyribonuclease activity
Any process that activates or increases the frequency, rate or extent of endodeoxyribonuclease activity, the hydrolysis of ester linkages within deoxyribonucleic acid by creating internal breaks.
Identifier: GO:0032079
Synonyms: up regulation of endodeoxyribonuclease activity; up-regulation of endodeoxyribonuclease activity; upregulation of endodeoxyribonuclease activity
Parent terms: is a regulation of endodeoxyribonuclease activity; is a positive regulation of deoxyribonuclease activity
